# Wnk1

Organism: Mus musculus
Source: miEAA, miRTarBase mature

microRNAs (14):
mmu-miR-17-5p mmu-miR-324-3p mmu-miR-19b-3p mmu-miR-297a-5p mmu-miR-149-5p mmu-miR-541-5p mmu-miR-875-3p mmu-miR-26a-5p mmu-let-7b-5p mmu-miR-362-5p mmu-miR-136-5p mmu-miR-9-5p mmu-miR-301b-3p mmu-miR-34b-5p
